# collagen fibril binding

Organism: Gallus gallus
Source: Gene Ontology annotations
Aspect: molecular function
Evidence codes: IEA electronic annotation

Binding to a collagen fibril.

Genes annotated directly (1):
- CHADL (chondroadherin-like): enables, IEA

Identifier: GO:0098633
Parent terms: is a extracellular matrix binding
